ZBTB26 (zinc finger and BTB domain containing 26)
Homo sapiens, ChEA3 tissue library, retina

Content: genes co-expressed with the factor in samples of this tissue

Co-expressed genes (300):
YAE1, ANKRD49, DCTN4, CCNT2, EFCAB7, TRMT13, ING3, ZNF22, SLC25A36, HNRNPK, H3-3A, SF3B1, AASDHPPT, ZNF84, RBM8A, EIF4A2, CCT6A3P, ZSCAN9, NR2C1, CETN3, SUPT20H, CNOT6, C9orf72, PRPF39, ZNF140,
PNISR, SIRT1, MTF2, AADAT, CGGBP1, CCDC112, TSTD2, ZNF251, UBE2D1, WDR48, NAA16, SMARCAD1, ANAPC4, ZBTB39, RFXAP, NSD3, ZNF189, FAM76B, USPL1, U2SURP, UBXN7, KLHL23, OSGEPL1, TIPRL, SMARCA5,
RPL7, RP4-635E18.9, AC024937.6, RCOR3, PCDHB15, TTC14, ZBTB5, BCLAF1, DMTF1, HNRNPDL, RBPJ, TIA1, SPIN1, TMEM218, ZNF322, VCPKMT, ZSCAN26, SNAPC3, MTERF2, ARL5B, IQCB1, NREP, ZNF664, ZNF655, CCT6A2P,
SRSF10, SLC16A9, LYSMD1, TAF11, MATR3, CLK1, WDR19, FUBP1, ZNF354A, SPAST, ZKSCAN7, COG3, LZTFL1, SRSF3, BTF3L4, SRSF11, MRPS31, KMT5B, ZFP37, TRIM24, ELMOD2, RP11-496H1.1, KLHL7, PRP4K, CASD1,
MASP2, DHX9, TNKS, CCDC82, GTF2I, FNBP1L, TARDBP, CCDC14, CRACD, PIGF, PBRM1, FAM117B, PPIEL, DHX36, UHRF2, ZBED5, NCBP2, PUM2, KIAA0408, HNRNPH1, DNALI1, RPL22, PPWD1, TRA2A, MAP3K7,
ZNF300, TMEM260, DCP1A, HMGB1, RNF38, ZRANB2, EIF4G2, PURG, DHX15, ZBED8L, SFPQ, OGA, ZNF117, IFT80, DACH1, ZFP62, PDE7A, CBX3, CXXC4, NSUN6, MARCHF6, ZNF138, RP11-168A11.4, C2CD5, SENP7,
TADA1, PMS1, CDKN2AIP, ZNF3, PTMA, TCERG1, CREB1, FNBP4, SECISBP2, GLCCI1, CIBAR1, MED4, VASH2, CCDC34, SETDB1, SESTD1, STRADB, CCNJ, EIF3EP1, HDAC2, C8orf44, TCAF1, PCGF3, MEX3A, MAPK8,
HSF2, FBXO11, MLLT10, HNRNPA3, NFYA, RAD21, RBBP4, TRAPPC11, NEK3, RSRC2, HNRNPR, C14orf39, RP4-777O23.3, TDG, ZNF197, CDH12P2, YTHDC1, MED23, ADGRA3, SREK1, UBTD2, PGAP1, ZSCAN12, HNRNPA1L2, ZNF781,
RBM6, SRP9, GPM6A, EPC2, ZNF10, THUMPD2, CREBZF, CYP2R1, C2orf68, SVBP, KDM3A, MBTD1, PPP4R3A, TFDP2, NKTR, PHC1, RP4-665N4.4, NFYB, ARGLU1, METTL14, RPS3A, DNAJC8P1, PAN2, ZC3H11A, SRSF5,
RP11-141C7.3, DCAF12, ANKRA2, CCDC39, MARCHF8, FAM13B, SINHCAF, ZNF512, NBPF12, MYEF2, WDCP, SH3YL1, DDHD2, TRIM71, AHSA2P, TMEM169, SEPSECS, E2F5, SOX4, GOLGA6L9, CBR4, SLC25A27, NAALAD2, ZNF202, DCLRE1A,
THAP9, ZBTB18, RBM25, ZMYM5, C11orf58, TIAL1, ZIC5, ZSCAN16, RBM5, RNF214, HNRNPC, HNRNPU, ZFP69, GTF2IP4, TMEM170B, PGBD1, CEP57, LZIC, ZNF195, WDR82, LRRCC1, ZC2HC1A, POLR2B, GTF3C4, GTF2IP1,
GPHRB, THAP2, STOX2, NT5C3A, CD207, SEMA6D, MIER3, SHLD3, CDC23, MED7, KIDINS220, PHF10, BUD13, PRKAB2, AGAP4, CPSF6, CYP2C8, EMSY, TFAMP1, MEAF6, PLPP5, TMTC4, ZMYM2, UBXN4, ZNF184
